GO term: urokinase plasminogen activator receptor activity
Species: Macaca mulatta
Database: Gene Ontology annotations
Description: Combining with the urokinase plasminogen activator to initiate a change in cell activity.
Identifier: GO:0030377
Synonyms: U-plasminogen activator receptor activity; uPAR; urokinase plasminogen activator receptor
Parent terms: is a signaling receptor activity
Aspect: molecular function
Evidence codes: IEA electronic annotation

Genes annotated directly (1):
- PLAUR (plasminogen activator, urokinase receptor): enables, IEA
